Organism: Homo sapiens
Source: Probes & Drugs

Targets (13):
- SLC46A1 (solute carrier family 46 member 1): cellular pActivity 7.02
- FOLA: biochemical pActivity 5.64
- FRK (fyn related Src family tyrosine kinase): biochemical pActivity 7.38
- FOLR1 (folate receptor alpha): cellular pActivity 6.41
- FOLR2 (folate receptor beta): cellular pActivity 6.59
- TYMS (thymidylate synthetase): inhibitor; biochemical pActivity 5.02; drug target
- THYA: biochemical pActivity 4.7
- DHFR (dihydrofolate reductase): inhibitor; biochemical pActivity 5.41; cellular pActivity 6.83; drug target
- SLC19A1 (solute carrier family 19 member 1): cellular pActivity 7.58
- SHMT1 (serine hydroxymethyltransferase 1): biochemical pActivity 4.72
- GART (phosphoribosylglycinamide formyltransferase, phosphoribosylglycinamide synthetase, phosphoribosylaminoimidazole synthetase): inhibitor; biochemical pActivity 6.0; cellular pActivity 7.54; drug target
- TMP1: inhibitor
- ATIC (5-aminoimidazole-4-carboxamide ribonucleotide formyltransferase/IMP cyclohydrolase): inhibitor; biochemical pActivity 6.06

Compound: pemetrexed
